Cell type: Distal convoluted tubule Type 1(DCT1) cell, Kidney
Species: Homo sapiens
Database: CellMarker 2.0
Papers: How Many Cell Types Are in the Kidney and What Do They Do. Annual review of physiology 2021 (PMID 34843404)
Tissue: Kidney
Condition: normal

Marker genes (16):
- ATP1A1 (ATPase Na+/K+ transporting subunit alpha 1): review (PMID 34843404)
- SLC8A1 (solute carrier family 8 member A1): review (PMID 34843404)
- TRPM6 (transient receptor potential cation channel subfamily M member 6): review (PMID 34843404)
- ATP1A4 (ATPase Na+/K+ transporting subunit alpha 4): review (PMID 34843404)
- WNK1 (WNK lysine deficient protein kinase 1): review (PMID 34843404)
- FXYD2 (FXYD domain containing ion transport regulator 2): review (PMID 34843404)
- SLC12A3 (solute carrier family 12 member 3): review (PMID 34843404)
- CALB1 (calbindin 1): review (PMID 34843404)
- ATP1A2 (ATPase Na+/K+ transporting subunit alpha 2): review (PMID 34843404)
- CNNM2 (cyclin and CBS domain divalent metal cation transport mediator 2): review (PMID 34843404)
- STK39 (serine/threonine kinase 39): review (PMID 34843404)
- EGF (epidermal growth factor): review (PMID 34843404)
- ATP1A3 (ATPase Na+/K+ transporting subunit alpha 3): review (PMID 34843404)
- WNK4 (WNK lysine deficient protein kinase 4): review (PMID 34843404)
- PVALB (parvalbumin): review (PMID 34843404)
- TRPM7 (transient receptor potential cation channel subfamily M member 7): review (PMID 34843404)
